# negative regulation of intracellular transport

Organism: Homo sapiens
Source: Harmonizome dataset GO Biological Process Annotations 2025
Set type: biological process
Association: gene-biological process associations from curated gene annotations
Measurement: association by literature curation

Any process that stops, prevents, or reduces the frequency, rate or extent of the directed movement of substances within cells. (Gene Ontology, GO_0032387)

Genes (12):
SNX12 PLN ADIPOQ ARHGAP1 ARFIP1 MRLN CRYAB MTMR4 LOC102724652 INSIG1 SNX3 ARHGAP8

Link: http://amigo.geneontology.org/amigo/term/GO:0032387
